# Central Visual Impairment

Organism: Homo sapiens
Source: Enrichr library GeDiPNet 2023
Set type: genes associated with a disease
Resource: http://gedipnet.bicnirrh.res.in/

Genes (116):
MED23 NARS2 RRM2B MT-TL1 PIGY RAB3GAP2 TBC1D20 CERT1 NEUROD2 PIGC ST3GAL5 COPB2 TWNK AIMP1 P4HTM RSRC1 TECR NSUN2 PHGDH FERRY3 ZC3H14 SCN1A EZR DIAPH1 COG5
FBXO31 LMAN2L RNF13 ARHGDIA ATN1 LINS1 CCDC47 CACNA1E DPM1 CRADD NDST1 RAB18 CACNA1D SLC25A4 POGZ KAT6A TRAPPC12 GNB1 ASNS MT-TC GRIK2 PRSS12 KDM5B RAB3GAP1 DOCK7
MT-CO3 CRBN FCSK MT-ND5 POLG2 B3GALNT2 CC2D1A TIMM8A SON PDSS2 VPS11 MT-CO2 MT-TS2 CACNA1B KIF5A PGAP1 NR2F1 TUSC3 MT-TQ PIGA FRRS1L PIGP MED25 SLC35A2 COQ2
AMPD2 SCN9A PARS2 SARS1 TRAPPC9 HNMT MBOAT7 NADK2 SPTBN4 TBCK METTL23 DCPS FMN2 MT-ND1 MT-TK EDC3 PIGS CLCN4 NAGA MT-TW ST3GAL3 GRIN2D GABRB2 GABRB1 WARS2
CLIP1 MT-TS1 MT-TV MT-ND6 EMC1 CDKL5 ADNP POLG TNIK VAMP2 MAN1B1 SLC45A1 MT-TF WASHC4 MT-CO1 MT-CYB
